Organism: Sus scrofa
Source: Gene Ontology annotations
Aspect: molecular function
Evidence codes: IBA biological aspect of ancestor; IEA electronic annotation; ISS sequence or structural similarity

Genes annotated directly (1):
- BAG6 (BAG cochaperone 6): enables, IEA; ISS; IBA

Genes annotated directly: enables, IEA (13):
- AGL (amylo-alpha-1, 6-glucosidase, 4-alpha-glucanotransferase)
- BABAM2 (BRISC and BRCA1 A complex member 2)
- BRCC3 (BRCA1/BRCA2-containing complex subunit 3)
- EPS15 (epidermal growth factor receptor pathway substrate 15)
- FAAP20 (FA core complex associated protein 20)
- HDAC6 (histone deacetylase 6)
- OPTN (optineurin)
- RAD23B (RAD23 homolog B, nucleotide excision repair protein)
- SHARPIN (SHANK associated RH domain interactor)
- TNIP2 (TNFAIP3 interacting protein 2)
- TNIP3 (TNFAIP3 interacting protein 3)
- ZFAND2B (zinc finger AN1-type containing 2B)
- ZRANB1 (zinc finger RANBP2-type containing 1)

Genes annotated directly: enables, IBA (9):
- UBL7 (ubiquitin like 7)
- UBQLN2 (ubiquilin 2)
- AFG2B (AFG2 AAA ATPase homolog B)
- UBQLNL (ubiquilin like)
- NPLOC4 (NPL4 homolog, ubiquitin recognition factor)
- PSMD4 (proteasome 26S subunit ubiquitin receptor, non-ATPase 4)
- I3LKS5
- UBQLN3 (ubiquilin 3)
- ZFAND6 (zinc finger AN1-type containing 6)

Genes annotated directly: enables, IBA; IEA (7):
- ABRAXAS2 (abraxas 2, BRISC complex subunit)
- DZIP3 (DAZ interacting zinc finger protein 3)
- UBQLN1 (ubiquilin 1)
- ABRAXAS1 (abraxas 1, BRCA1 A complex subunit)
- UBQLN4 (ubiquilin 4)
- VCP (valosin containing protein)
- RAD23A (RAD23 homolog A, nucleotide excision repair protein)

Further genes annotated to more specific terms (18):
- ASCC2 (activating signal cointegrator 1 complex subunit 2)
- ATRIP (ATR interacting protein)
- IKBKE (inhibitor of nuclear factor kappa B kinase subunit epsilon)
- IKBKG (inhibitor of nuclear factor kappa B kinase regulatory subunit gamma)
- MINDY1 (MINDY lysine 48 deubiquitinase 1)
- MINDY2 (MINDY lysine 48 deubiquitinase 2)
- OTUD7B (OTU deubiquitinase 7B)
- PRPF8 (pre-mRNA processing factor 8)
- RNF169 (ring finger protein 169)
- RNF31 (ring finger protein 31)
- SPRTN (SprT-like N-terminal domain)
- SQSTM1 (sequestosome 1)
- TAB2 (TGF-beta activated kinase 1 (MAP3K7) binding protein 2)
- TAB3 (TGF-beta activated kinase 1 (MAP3K7) binding protein 3)
- UBXN1 (UBX domain protein 1)
- UIMC1 (ubiquitin interaction motif containing 1)
- ZBTB1 (zinc finger and BTB domain containing 1)
- ZRANB3 (zinc finger RANBP2-type containing 3)

GO term: polyubiquitin modification-dependent protein binding
Binding to a protein upon poly-ubiquitination of the target protein.
Identifier: GO:0031593
Parent terms: is a modification-dependent protein binding
Child terms with annotated genes: K48-linked polyubiquitin modification-dependent protein binding (8); K63-linked polyubiquitin modification-dependent protein binding (19); K11-linked polyubiquitin modification-dependent protein binding (1); K6-linked polyubiquitin modification-dependent protein binding (1)
